Gene list: small otic vesicle
Species: Mus musculus (genes given as human orthologs)
Database: Harmonizome dataset MPO Gene-Phenotype Associations
Description: reduced size of the simple epithelial sac formed from the otic placode that gives rise to the structures of the inner ear (Mammalian Phenotype Ontology, MP_0004310)
Link: http://www.informatics.jax.org/searches/Phat.cgi?id=MP:0004310
Set type: phenotype
Association: gene-phenotype associations from phenotyping studies of knockout mice
Measurement: association by various assays depending on phenotype

Genes (14):
- ALDH1A2 (aldehyde dehydrogenase 1 family member A2)
- CHD7 (chromodomain helicase DNA binding protein 7)
- CHRD (chordin)
- DLX5 (distal-less homeobox 5)
- EYA1 (EYA transcriptional coactivator and phosphatase 1)
- FGF3 (fibroblast growth factor 3)
- FGFR2 (fibroblast growth factor receptor 2)
- GATA3 (GATA binding protein 3)
- GBX2 (gastrulation brain homeobox 2)
- HOXA1 (homeobox A1)
- LMO4 (LIM domain only 4)
- RDH10 (retinol dehydrogenase 10)
- TBX1 (T-box transcription factor 1)
- TCOF1 (treacle ribosome biogenesis factor 1)
